Organism: Homo sapiens
Source: SynGO expert annotations, shown on human orthologs

Genes annotated directly (49):
- GIPC1 (GIPC PDZ domain containing family member 1): (Intact tissue, Genetic transformation, Field recordings) PMID 16819522
- CHRM2 (cholinergic receptor muscarinic 2): (Intact tissue, Genetic transformation, Antagonist / agonist, Radioimmunoassay) PMID 11880500
- HTR1A (5-hydroxytryptamine receptor 1A): (Cultured neurons, Non-neuronal tissue, Antagonist / agonist, Whole-cell patch clamp) PMID 10381597
- GRM8 (glutamate metabotropic receptor 8): (Intact tissue, Cultured neurons, Antagonist / agonist, Whole-cell patch clamp) PMID 15275822
- HIP1 (huntingtin interacting protein 1): (Intact tissue, Genetic transformation, Whole-cell patch clamp) PMID 17928447
- APBA2 (amyloid beta precursor protein binding family A member 2): (Intact tissue, Genetic transformation, Field recordings) PMID 17167098
- GRM7 (glutamate metabotropic receptor 7): (Cultured neurons, Antagonist / agonist, Whole-cell patch clamp) PMID 12065412
- GSK3B (glycogen synthase kinase 3 beta): (Intact tissue, Over-expression, Antagonist / agonist, Confocal, Field recordings, Biochemical fractionation, ELISA) PMID 17989287
- PFN2 (profilin 2): (Intact tissue, Genetic transformation, Whole-cell patch clamp) PMID 17541406
- HTR7 (5-hydroxytryptamine receptor 7): (Intact tissue, Antagonist / agonist, Whole-cell patch clamp) PMID 26779891
- NRN1 (neuritin 1): (Intact tissue, Cultured neurons, RNAi / shRNA, Antagonist / agonist, Antibody, Confocal, Whole-cell patch clamp, Western blot, Biochemical fractionation) PMID 28475719
- NR3C2 (nuclear receptor subfamily 3 group C member 2): (Intact tissue, Antagonist / agonist, Whole-cell patch clamp) PMID 18547242
- CHRNA3 (cholinergic receptor nicotinic alpha 3 subunit): (Intact tissue, Antagonist / agonist, Biochemical fractionation, radioisotope assay evidence) PMID 12065717
- CHRNB2 (cholinergic receptor nicotinic beta 2 subunit): (Intact tissue, Genetic transformation, Biochemical fractionation, radioisotope assay evidence) PMID 11145999; (Intact tissue, Genetic transformation, Biochemical fractionation, radioisotope assay evidence) PMID 12944511
- DRD4 (dopamine receptor D4): (Intact tissue, Antagonist / agonist, Whole-cell patch clamp) PMID 24155292
- MYO6 (myosin VI): (Intact tissue, Genetic transformation, Field recordings) PMID 16819522
- DGKI (diacylglycerol kinase iota): (Intact tissue, Genetic transformation, Field recordings) PMID 21119615
- GRM4 (glutamate metabotropic receptor 4): (Intact tissue, Genetic transformation, Antagonist / agonist, Whole-cell patch clamp, Electrophysiology) PMID 8815915
- DRD1 (dopamine receptor D1): (Intact tissue, Antagonist / agonist, Whole-cell patch clamp, Optical physiology) PMID 22586226
- CHRNA7 (cholinergic receptor nicotinic alpha 7 subunit): (Intact tissue, Antagonist / agonist, Biochemical fractionation, radioisotope assay evidence) PMID 21762741
- ADORA2A (adenosine A2a receptor): (Intact tissue, Antagonist / agonist, Antibody, Wide-field fluorescence, Western blot, Biochemical fractionation) PMID 15659214
- HTR2A (5-hydroxytryptamine receptor 2A): (Intact tissue, Antagonist / agonist, Whole-cell patch clamp) PMID 12196574
- NRXN3 (neurexin 3): (Intact tissue, Genetic transformation, Electrophysiology) PMID 26030848
- CHRNA5 (cholinergic receptor nicotinic alpha 5 subunit): (Intact tissue, Genetic transformation, Biochemical fractionation, radioisotope assay evidence) PMID 19693710
- BACE1 (beta-secretase 1): (Intact tissue, Genetic transformation, Electrophysiology) PMID 18753368
- GLRA3 (glycine receptor alpha 3): (Intact tissue, Genetic transformation, Whole-cell patch clamp) PMID 26851771
- SYT12 (synaptotagmin 12): (Intact tissue, Genetic transformation, Whole-cell patch clamp, Field recordings) PMID 23739973
- ADRB2 (adrenoceptor beta 2): (Intact tissue, Antagonist / agonist, Whole-cell patch clamp) PMID 17175110
- ABCC8 (ATP binding cassette subfamily C member 8): (Intact tissue, Antagonist / agonist, Whole-cell patch clamp) PMID 13679582
- GRM2 (glutamate metabotropic receptor 2): (Intact tissue, Antagonist / agonist, Confocal, Whole-cell patch clamp, Optical physiology) PMID 31735403
- CHRNB3 (cholinergic receptor nicotinic beta 3 subunit): (Intact tissue, Genetic transformation, Antagonist / agonist, Biochemical fractionation, radioisotope assay evidence) PMID 14657161
- APBA1 (amyloid beta precursor protein binding family A member 1): (Intact tissue, Genetic transformation, Field recordings) PMID 12547917; (Intact tissue, Genetic transformation, Field recordings) PMID 17167098
- CHRNA6 (cholinergic receptor nicotinic alpha 6 subunit): (Intact tissue, Genetic transformation, Biochemical fractionation, radioisotope assay evidence) PMID 12944511
- PRKCE (protein kinase C epsilon): (Intact tissue, Antagonist / agonist, Electrophysiology) PMID 26625935
- ADRA2A (adrenoceptor alpha 2A): (Intact tissue, Genetic transformation, Antagonist / agonist, radioisotope assay evidence) PMID 11927164
- ADCY1 (adenylate cyclase 1): (Intact tissue, Genetic transformation, Field recordings) PMID 9547227
- ADORA3 (adenosine A3 receptor): (Intact tissue, Antagonist / agonist, Field recordings) PMID 8987783
- ADORA2B (adenosine A2b receptor): (Intact tissue, Genetic transformation, Antagonist / agonist, Field recordings) PMID 25704806
- CHRNA4 (cholinergic receptor nicotinic alpha 4 subunit): (Intact tissue, Genetic transformation, Biochemical fractionation, radioisotope assay evidence) PMID 12944511
- OPRM1 (opioid receptor mu 1): (Intact tissue, Genetic transformation, Antagonist / agonist, Whole-cell patch clamp, Optical physiology) PMID 31818459
- NGFR (nerve growth factor receptor): (Intact tissue, Genetic transformation, Electron Microscopy) PMID 31514753
- GRIN3A (glutamate ionotropic receptor NMDA type subunit 3A): (Intact tissue, Genetic transformation, Whole-cell patch clamp) PMID 25144876
- NRXN2 (neurexin 2): (Intact tissue, Genetic transformation, Electrophysiology) PMID 36608123
- ADRA1A (adrenoceptor alpha 1A): (Cultured neurons, Antagonist / agonist, Whole-cell patch clamp) PMID 12548707
- HTR1B (5-hydroxytryptamine receptor 1B): (Intact tissue, Genetic transformation, Antagonist / agonist, Whole-cell patch clamp) PMID 10234032
- CYTH1 (cytohesin 1): (Cultured neurons, Over-expression, Whole-cell patch clamp) PMID 9927699
- DRD2 (dopamine receptor D2): (Intact tissue, Genetic transformation, Antagonist / agonist, Voltammetry assay) PMID 12223553; (Intact tissue, Antagonist / agonist, Whole-cell patch clamp, Optical physiology) PMID 22586226
- YWHAH (tyrosine 3-monooxygenase/tryptophan 5-monooxygenase activation protein eta): (Intact tissue, Over-expression, Whole-cell patch clamp, IP + WB/MSMS) PMID 15543142
- LAMP5 (lysosome associated membrane protein 5): (Intact tissue, Genetic transformation, Electrophysiology) PMID 27272053

Synaptic term: presynaptic modulation of chemical synaptic transmission
Identifier: GO:0099171
Parent terms: under presynaptic process involved in chemical synaptic transmission
